negative regulation of G1/S transition of mitotic cell cycle
Mus musculus, Gene Ontology annotations

Any signaling pathway that decreases or inhibits the activity of a cell cycle cyclin-dependent protein kinase to modulate the switch from G1 phase to S phase of the mitotic cell cycle.

Identifier: GO:2000134
Parent terms: is a negative regulation of mitotic cell cycle phase transition; is a negative regulation of cell cycle G1/S phase transition; is a regulation of G1/S transition of mitotic cell cycle
Regulates: negatively regulates G1/S transition of mitotic cell cycle
Child terms with annotated genes: mitotic G1/S transition checkpoint signaling (16)
Aspect: biological process
Evidence codes: IBA biological aspect of ancestor; IDA direct assay; IEA electronic annotation; IGI genetic interaction; IMP mutant phenotype; ISO sequence orthology; ISS sequence or structural similarity

Genes annotated directly (25):
- Bcl2 (B cell leukemia/lymphoma 2): acts upstream of or within, IMP (negatively regulates G1/S transition of mitotic cell cycle) PMID:12855558; IDA PMID:14660795; IMP PMID:14660795
- Btn2a2 (butyrophilin, subfamily 2, member A2): acts upstream of or within, IDA (negatively regulates G1/S transition of mitotic cell cycle) PMID:23589618
- Cacnb4 (calcium channel, voltage-dependent, beta 4 subunit): involved in, ISO; IEA
- Cdk2ap2 (cyclin dependent kinase 2 associated protein 2): involved in, ISS; IBA; ISO
- Cdkn1a (cyclin dependent kinase inhibitor 1A): acts upstream of or within, ISO
- Cdkn2b (cyclin dependent kinase inhibitor 2B): acts upstream of or within, IMP PMID:23154982 | involved in, IEA
- Ctdsp1 (CTD small phosphatase 1): acts upstream of or within, IDA PMID:22210897 | involved in, IEA
- Ctdsp2 (CTD small phosphatase 2): acts upstream of or within, IDA PMID:22210897 | involved in, IEA
- Ctdspl (CTD small phosphatase like): acts upstream of or within, IDA PMID:22210897 | involved in, IEA
- E2f7 (E2F transcription factor 7): involved in, IDA PMID:22180533
- Ezh2 (enhancer of zeste 2 polycomb repressive complex 2 subunit): acts upstream of or within, IMP (negatively regulates G1/S transition of mitotic cell cycle) PMID:19303854
- Fbxo7 (F-box protein 7): acts upstream of or within, IMP PMID:21652635
- Haspin (histone H3 associated protein kinase): acts upstream of or within, IDA PMID:10358056
- Jade1 (jade family PHD finger 1): acts upstream of or within, ISO
- Kank2 (KN motif and ankyrin repeat domains 2): involved in, ISS; IBA; IEA; ISO
- Mir26a-1 (microRNA 26a-1): acts upstream of or within, IDA PMID:22210897
- Mir26a-2 (microRNA 26a-2): acts upstream of or within, IDA PMID:22210897
- Mir26b (microRNA 26b): acts upstream of or within, IDA PMID:22210897
- Myo16 (myosin XVI): involved in, ISS; IBA; ISO
- Pkd2 (polycystin 2, transient receptor potential cation channel): acts upstream of, ISO
- Ppp2r3d (protein phosphatase 2 (formerly 2A), regulatory subunit B'', delta): acts upstream of or within, IDA PMID:9927208
- Prmt2 (protein arginine N-methyltransferase 2): involved in, IMP PMID:16616919
- Rb1 (RB transcriptional corepressor 1): acts upstream of or within, IMP (negatively regulates G1/S transition of mitotic cell cycle) PMID:7958874 | involved in, IBA
- Slfn1 (schlafen 1): acts upstream of or within, IGI with Ccnd1 PMID:15946944; IDA PMID:9846487
- Zc3h12d (zinc finger CCCH type containing 12D): involved in, ISS; ISO

Genes annotated directly: involved in, IBA (4):
Cdkn1b Cdkn1c Rbl1 Rbl2

Genes annotated directly: involved in, IEA; ISO (4):
Gpnmb, Klf4, Cdkn2d, Acvr1

Genes annotated directly: involved in, ISS; IEA; ISO (9):
Brd7, Cdc73, Crlf3, Dact1, Dcun1d3, Dlg1, Fam107a, Inhba, Zfp655

Genes annotated directly: involved in, ISO (5):
- Apc (APC, WNT signaling pathway regulator)
- Ccl2 (C-C motif chemokine ligand 2)
- Fhl1 (four and a half LIM domains 1)
- Gjc2 (gap junction protein, gamma 2)
- Pten (phosphatase and tensin homolog)

Further genes annotated to more specific terms (15):
Rfwd3 Rps27l Fbxo31 Trp53 Trex1 Muc1 Wac Rpa2 Dgkz Sde2 Gigyf2 Triap1 Prkdc Ccnd1 Plk3
